# TFAP2C (transcription factor AP-2 gamma)

Organism: Homo sapiens
Source: ChEA3 tissue library, prostate
Content: genes co-expressed with the factor in samples of this tissue

Co-expressed genes (300):
MTMR1, ASS1, MID2, CDCA7L, SPATA2, YTHDF1, ZNF416, RIPK4, RNF113A, GMEB2, PRICKLE3, AAR2, NHERF1, MED26, SLC35A2, IPPK, SERTAD3, GPKOW, RNF114, FARSA, APOBEC3B, RAE1, BORCS8-MEF2B, KCTD5, HCCS,
ZSWIM3, TOMM34, GID8, COLGALT1, NACC1, ZNF296, NKX1-2, NOP2, OSER1, ST14, TNK1, PLEKHF1, CSTF2, STK35, GATAD2A, NR2F6, ACTR5, ZNF324B, VDR, SLC10A3, DOLPP1, RHOV, SIX4, JUP, BAK1,
SP6, SLC25A5, ZBTB9, CNOT9, TMEM185B, COX10, FASTKD5, TALDO1, DDA1, ZBTB33, CENPB, TGIF2, ZNF317, ADRM1, NDUFA8, DPP3, OVOL2, ZCCHC3, NSDHL, MRPL58, RAB8A, R3HDM4, DCTPP1, SYS1, SPINT1,
NECTIN1, FAF2, KPTN, AEN, EBP, JPT2, NOSIP, THOC3, NKRF, MRPL38, TTI1, ZNF628, PJA1, MTA2, ZNF79, RMDN3, DNMT3B, FRAT2, PRELID1, ZMYND19, ILRUN, UQCC4, PSMD12, SMG8, CDR2L,
HAUS7, TRAF2, FBXW9, MSX2, ULBP2, UBL4A, TP53RK, SDHAF1, RAB5IF, SIRT6, SACK1D, MAPRE1, APEX2, AMER1, KCNK1, CCNE1, F2RL1, P2RY2, NUP98, RNASEH2A, PHKA1, AHSA1, EIF2S1, NXT1, NGB,
TMX2, TICAM1, ARC, LRRC8E, DDX28, PPIF, ZNF787, COMMD5, ZNF488, PRMT5, IRX4, HSPH1, CRYBB3, SLC4A11, ALAS1, ZNF304, ODAD3, ARL4D, POLRMTP1, TRAF4, JPT1, ACSS2, CRB3, EIF4A3, MPZL3,
SNRPB, ADM5, RAPGEFL1, CDC20P1, ZNF581, PSMC4, AFG2B, SRPK1, VDAC2, CBX8, CH17-296N19.1, TRAFD1, ISOC2, PIERCE1, POFUT1, BCL2L12, PPP1R3D, CEBPA, VPS25, OSBPL2, SOWAHB, EMC6, BRME1, EN2, AC006486.9,
ZDHHC5, APMAP, STIP1, RP11-101E3.5, CXCL16, EPOP, ELL, ATG4D, MRPL10, TACO1, SLX9, SRP68, ABCF3, DNAJC5, GTF3C5, CKAP4, TGIF2-RAB5IF, RPS9, H2AX, RP3-323B6.1, ABHD5, ZNF823, MRPL49, DDX39A, PTDSS1,
AJUBA, LNX2, JADE3, REXO4, FTSJ1, MAP3K9, B4GALT5, GPD2, FKBPL, UBALD2, PLAGL2, DIAPH1, GOT2, VDAC1, MAP2K3, OVOL1, SH3GL1, COPS3, YIF1B, EMC7, CH507-9B2.1, PDCD2L, ABHD8, XPO4, IRX2,
PELO, CBX2, TRIR, SNN, LAD1, STX10, NUP62, TBC1D2, UTP18, MTHFD1, OTOP2, PRRG1, COASY, STAU1, CLPB, HNRNPF, FAT2, ALKBH1, ZW10, PRRG4, CTD-3214H19.4, LSM14B, DCUN1D5, TM9SF4, PCSK9,
ELAVL1, ALDH18A1, RAD23B, FIZ1, CTD-3138B18.4, BABAM1, HK1, GLE1, CNNM4, XXBAC-BPG246D15.9, PSMB10, NCOA5, YARS2, CAPN1, NSMCE3, KARS1, TRIM26, KDM4D, AFG3L2, RPUSD2, IKBKG, NLRP2, FANCE, CHCHD2, MRM2,
EXOSC4, DDR1, MED27, TRIM29, TFIP11, ATP1A1, ESRRA, FBXO34, OPA1, MRPS16, POLD2, PRELID3B, BRMS1, PNP, MCM2, HPS6, AL133244.1, CSTF1, G3BP1, F11R, PBX4, ECSIT, PIM2, EIF3B, GRPEL2
